# Defects in biotin (Btn) metabolism

Organism: Homo sapiens
Source: Harmonizome dataset Reactome Pathways 2024
Set type: pathway
Association: protein-pathway associations from curated pathways
Measurement: association by literature curation

Genes (8):
ACACA BTD HLCS MCCC1 MCCC2 PC PCCA PCCB

Link: https://reactome.org/PathwayBrowser/#/R-HSA-3323169
